Disease: epidermolysis bullosa dystrophica
Species: Rattus norvegicus
Database: Rat Genome Database disease ontology annotations
Description: An epidermolysis bullosa that is characterized by formation of recurrent blisters secondary to minor trauma in the skin and mucosa, especially in the hands, feet, knees, and elbows, and has material basis in mutation in COL7A1 gene, which encodes a protein that assists assembly of type VII collagen.
Identifier: DOID:4959
Synonyms: dystrophic epidermolysis bullosa; dystrophic epidermolysis bullosas; EBR1; RDEB
Parent terms: is a epidermolysis bullosa; is a collagen disease
Child terms with annotated genes: recessive dystrophic epidermolysis bullosa (5); autosomal dominant dystrophic epidermolysis bullosa (1); pretibial dystrophic epidermolysis bullosa (3); transient bullous dermolysis of the newborn (1); Epidermolysis Bullosa Dystrophica, Autosomal Recessive, Localisata Variant (1); Epidermolysis Bullosa Pruriginosa (1)
Evidence codes: ISO sequence orthology

Genes annotated directly (3):
- Mmp1 (matrix metallopeptidase 1): ISO from ClinVar PMID:25741868 | severity, ISO PMID:18030675
- Col7a1 (collagen type VII alpha 1 chain): ISO from OMIM; ISO from ClinVar PMID:10084325; ISO from CTD PMID:32947957 | susceptibility, ISO PMID:8275094
- Igfbp3 (insulin-like growth factor binding protein 3): ISO PMID:15140235

Further genes annotated to more specific terms (5):
Col7a1<em1Jtol>, Epn3, Grip1, Lamb3, Pkp1
